Organism: Homo sapiens
Source: HGNC gene groups

Members (5):
CHMP1A, CHMP1B, CHMP5, CHMP7, IST1

Gene group: ESCRT-III associated factors
Identifier: HGNC group 1119
Parent terms: subgroup of ESCRT-III
